Organism: Caenorhabditis elegans
Source: WormEnrichr library GO Biological Process AutoRIF
Set type: genes linked to the term through PubMed papers that mention both

Genes (53):
- age-1 (Phosphatidylinositol 3-kinase age-1)
- alkb-8 (Fe2OG dioxygenase domain-containing protein)
- cal-1 (Calmodulin-like protein;EF-hand domain-containing protein)
- cmk-1 (Calcium/calmodulin-dependent protein kinase type 1)
- daf-16 (Forkhead box protein O)
- daf-2 (Insulin-like receptor subunit beta;Protein kinase domain-containing protein;receptor protein-tyrosine kinase)
- daf-36 (Cholesterol 7-desaturase)
- eftu-2 (Tr-type G domain-containing protein)
- egl-30 (Guanine nucleotide-binding protein subunit alpha)
- egl-8 (1-phosphatidylinositol 4,5-bisphosphate phosphodiesterase;1-phosphatidylinositol 4,5-bisphosphate phosphodiesterase beta egl-8;Phosphoinositide phospholipase C)
- fat-5 (Delta(9)-fatty-acid desaturase fat-5)
- fat-6 (Delta(9)-fatty-acid desaturase fat-6)
- fat-7 (Delta(9)-fatty-acid desaturase fat-7)
- fbn-1 (EGF-like domain-containing protein)
- gck-3 (Germinal center kinase 3)
- gcn-1 (TOG domain-containing protein)
- gcn-2 (Eukaryotic translation initiation factor 2-alpha kinase gcn-2)
- glp-4 (Valine--tRNA ligase)
- gpa-3 (Guanine nucleotide-binding protein alpha-3 subunit)
- gpdh-1 (Glycerol-3-phosphate dehydrogenase)
- hlh-30 (Helix-loop-helix protein 30)
- hrde-1 (Argonaute protein hrde-1)
- imb-1 (Importin N-terminal domain-containing protein)
- kle-2 (Condensin-2 complex subunit kle-2)
- lars-1 (Leucine--tRNA ligase)
- lig-4 (DNA ligase IV)
- maf-1 (Neural retina-specific leucine zipper protein)
- mafr-1 (Repressor of RNA polymerase III transcription MAF1)
- mdl-1 (Mad-like protein 1)
- mec-8 (RRM domain-containing protein)
- mml-1 (BHLH domain-containing protein;Protein WBSCR14 homolog)
- mrpl-36 (Ribosomal protein)
- mtcu-1 (TrmE-type G domain-containing protein)
- mtcu-2 (Protein MTO1 homolog, mitochondrial)
- mttu-1 (putative mitochondrial tRNA-specific 2-thiouridylase 1)
- mut-7 (Exonuclease mut-7)
- mxl-2 (Max-like protein homolog 2)
- npp-13 (Nuclear pore protein)
- npp-3 (Nuclear Pore complex Protein)
- prde-1 (piRNA biogenesis factor prde-1)
- rde-1 (Piwi domain-containing protein)
- rtcb-1 (RNA-splicing ligase RtcB homolog)
- scbp-2 (Ribosomal protein eL8/eL30/eS12/Gadd45 domain-containing protein)
- sfa-1 (Branchpoint-bridging protein)
- sid-1 (Systemic RNA interference defective protein 1)
- snpc-4 (snRNA-activating protein complex subunit 4 homolog)
- str-2 (Serpentine receptor class r-10)
- sym-3 (C2 NT-type domain-containing protein)
- sym-4 (WD repeat-containing protein 44)
- unc-54 (Myosin-4)
- vars-1 (valine--tRNA ligase)
- vit-6 (Vitellogenin-6)
- wnk-1 (Serine/threonine-protein kinase WNK)

Gene list: tRNA metabolic process (GO:0006399)
